negative regulation of protein secretion
Homo sapiens, Harmonizome dataset GO Biological Process Annotations 2025

Any process that stops, prevents, or reduces the frequency, rate or extent of the controlled release of a protein from a cell. (Gene Ontology, GO_0050709)

Link: http://amigo.geneontology.org/amigo/term/GO:0050709
Set type: biological process
Association: gene-biological process associations from curated gene annotations
Measurement: association by literature curation

Genes (41):
ADRA2A, ADRA2C, ADTRP, APOE, BMP8A, CCN3, CD200, CHGA, CYP51A1, DPH3, DRD2, DRD3, DRD4, ERP29, F2R, FAM3D, FOXO1, HMGCR, IL12A, IL12B, IL1B, INHBB, INS, IRS1, KCNB1,
KCNJ11, MIDN, NR1H3, OPRM1, PRKN, PSMD9, RAB11FIP1, RAB11FIP3, RAB11FIP5, REST, RHBDF1, RHBDF2, RSAD2, SERGEF, SFRP1, SIRT4
